Organism: Homo sapiens
Source: Alliance of Genome Resources disease annotations
Evidence codes: IAGP association of genotype and phenotype; IEA electronic annotation

Associated genes (1):
- POLH (DNA polymerase eta): implicated via orthology, IEA based on Polh (Mmu) | implicated, IAGP

Disease: xeroderma pigmentosum variant type
A xeroderma pigmentosum characterized by normal DNA excision repair, but defective postreplication repair that has material basis in mutations in the POLH gene on chromosome 6p21.1.
Identifier: DOID:0110847
Synonyms: Photosensitivity with defective DNA synthesis; Xeroderma pigmentosum with normal DNA repair rates; XPV
Parent terms: is a xeroderma pigmentosum
